NAD+ ADP-ribosyltransferase activity (GO:0003950)
Danio rerio, FishEnrichr library GO Molecular Function 2018

Set type: genes annotated to a Gene Ontology molecular function

Genes (11):
- art4 (ADP-ribosyltransferase 4 (inactive) (Dombrock blood group))
- LOC108182725
- parp16 (poly (ADP-ribose) polymerase family, member 16)
- parp2 (poly (ADP-ribose) polymerase 2)
- parp3 (poly (ADP-ribose) polymerase family, member 3)
- parp6b (poly (ADP-ribose) polymerase family, member 6b)
- parp8 (poly (ADP-ribose) polymerase family, member 8)
- si:ch211-145b13
- si:ch211-51i16
- tnksa (tankyrase, TRF1-interacting ankyrin-related ADP-ribose polymerase a)
- tnksb (tankyrase, TRF1-interacting ankyrin-related ADP-ribose polymerase b)
